Organism: Drosophila melanogaster
Source: FlyBase gene groups

Members (2):
- Edem1 (ER degradation enhancer, mannosidase alpha-like 1)
- Edem2 (ER degradation enhancer, mannosidase alpha-like 2)

Gene group: Er degradation-enhancing alpha-mannosidases (EDEM)
Identifier: FBgg0000853
Parent terms: subgroup of Class i alpha-mannosidases (GH47)
